# L3mbtl3 (L3MBTL3 histone methyl-lysine binding protein)

Organism: Mus musculus
Source: ChIP-Atlas target genes
Method: ChIP-seq peaks within 1 kb of the transcription start site, averaged over public experiments; at most 1,000 genes are listed

Genes ranked by mean peak score (151):
Rps29, Oasl1, Asmt, Npm2, Gnas, Fyco1, Crebzf, Naaa, 9430015G10Rik, Samd1, Erdr1x, Sympk, Foxa3, Usp5, Cdca3, Mmachc, Ccdc163, Tmem115, Ddx23, Banp, Prcc, Clpb, Btrc, Pemt, Zscan22,
Pafah2, Nedd8, Gmpr2, Phf12, Gspt1, Ifrd2, Ap2m1, Calcoco1, Josd2, Dffa, Gsk3a, Invs, Erp44, Unk, Naa38, Cyb5d1, Nudt13, Pnkd, Aamp, Nbr1, Brca1, Wbp2, Max, Nudcd1, Eny2,
Phb1, St3gal2, Nprl2, Cyb561d2, Stau1, Gtpbp2, Ints9, Hmbox1, Sirt2, Nfkbib, Dync1i2, Ncln, Tmem43, Chchd4, Chmp4b, 1110004F10Rik, Rab29, Sharpin, Maf1, Zfyve19, Dnajc17, Ppp1r12b, Pprc1, Rabac1, M6pr,
Ttc41, Hsp90b1, Nop14, Grk4, Desi2, Zmat5, Uqcr10, Tsnaxip1, Slc35b4, Ranbp10, Wnk1, Hsph1, Ttc13, Arv1, Specc1, Zdhhc14, 1700008O03Rik, Timm13, Gpank1, Csnk2b, Usp48, Ndc1, Rpgrip1l, Fto, Dmac1,
Abcf2, Smim11, Zfyve1, Ubqln4, Lamtor2, Tbx6, B3galnt2, Ormdl3, Haus6, Gfus, Ptprf, Ppme1, C2cd3, Pdia5, Vcpip1, Zcchc8, Sec11c, Krr1, Pnpla6, Kcnc3, Dcps, Ctdp1, Capn15, Rangap1, Phf13,
Pierce2, Ccpg1, Syt3, Aak1, Cant1, Tmem127, Ciao1, Zfp189, Scaf1, Mrpl50, Bub1b, Vipas39, Ahsa1, Snx17, Fem1a, Eif2b4, Zranb3, R3hdm1, Ing3, Zeb1, Katnal1, Smarcal1, Cbln1, Eloc, Derl1,
Fastkd1
